Organism: Danio rerio
Source: Alliance of Genome Resources disease annotations
Evidence codes: IEA electronic annotation; TAS traceable author statement

Associated genes (2):
- sec23a (Sec23 homolog A, coat complex II component): implicated, TAS (m299) PMID:29161034 | implicated via orthology, IEA based on SEC23 (Sce), SEC23A (Hsa)
- sec23b (SEC23 homolog B, coat complex II component): implicated via orthology, IEA based on SEC23 (Sce)

Disease: craniolenticulosutural dysplasia
A syndrome in neonates that is characterized by facial dysmorphism, late-closing fontanels, cataract, and skeletal defects. It has material basis in the mutation of the SEC23A gene on the 14th chromosome, with the underproduction in the collagen secreting pathway and distension of endoplasmic reticulum leading to bone defects.
Identifier: DOID:0070307
Synonyms: Boyadjiev-Jabs syndrome; CLSD; cranio-lenticulo-sutural dysplasia, CLSD
Parent terms: is a autosomal recessive disease; is a bone development disease; is a syndrome; is a Craniofacial Abnormalities
